Organism: Rattus norvegicus
Source: Alliance of Genome Resources disease annotations
Evidence codes: IDA direct assay; IEA electronic annotation; IEP expression pattern; IMP mutant phenotype

Associated genes (11):
- Gnas (GNAS complex locus): implicated via orthology, IEA based on GNAS (Hsa)
- Pou1f1 (POU class 1 homeobox 1): implicated via orthology, IEA based on POU1F1 (Hsa)
- Pttg1 (PTTG1 regulator of sister chromatid separation, securin): implicated, IMP PMID:9092795
- Hnrnpk (heterogeneous nuclear ribonucleoprotein K): marker, IEP PMID:12716410
- Srsf1 (serine and arginine rich splicing factor 1): marker via orthology, IEA based on SRSF1 (Hsa)
- Ghrh (growth hormone releasing hormone): implicated via orthology, IEA based on GHRH (Hsa)
- Prkca (protein kinase C, alpha): implicated via orthology, IEA based on PRKCA (Hsa)
- Esr2 (estrogen receptor 2): marker via orthology, IEA based on ESR2 (Hsa)
- Rb1 (RB transcriptional corepressor 1): marker, IEP PMID:10022766
- Men1 (menin 1): implicated via orthology, IEA based on MEN1 (Hsa)
- Il6st (interleukin 6 cytokine family signal transducer): implicated, IDA PMID:15538938

Further genes annotated to more specific terms (91):
- Abcc3 (ATP binding cassette subfamily C member 3)
- Aip (AHR interacting HSP90 co-chaperone)
- Aqp2 (aquaporin 2)
- Aqp3 (aquaporin 3 (Gill blood group))
- Avp (arginine vasopressin)
- Avpr1b (arginine vasopressin receptor 1B)
- Avpr2 (arginine vasopressin receptor 2)
- Bglap (bone gamma-carboxyglutamate protein)
- Bmp4 (bone morphogenetic protein 4)
- Btk (Bruton tyrosine kinase)
- Cdh23 (cadherin-related 23)
- Cdkn1a (cyclin-dependent kinase inhibitor 1A)
- Cdkn1b (cyclin-dependent kinase inhibitor 1B)
- Cebpd (CCAAT/enhancer binding protein delta)
- Cisd2 (CDGSH iron sulfur domain 2)
- Clcnka (chloride voltage-gated channel Ka)
- Cyfip1 (cytoplasmic FMR1 interacting protein 1)
- Dna2 (DNA replication helicase/nuclease 2)
- Dnmt3a (DNA methyltransferase 3 alpha)
- Drd2 (dopamine receptor D2)
- Egfr (epidermal growth factor receptor)
- Eif2s3 (eukaryotic translation initiation factor 2 subunit gamma)
- Eif2s3y (eukaryotic translation initiation factor 2, subunit 3, structural gene Y-linked)
- Gdnf (glial cell derived neurotrophic factor)
- Gh1 (growth hormone 1)
- Ghr (growth hormone receptor)
- Ghrhr (growth hormone releasing hormone receptor)
- Ghsr (growth hormone secretagogue receptor)
- Gli2 (GLI family zinc finger 2)
- Gpc3 (glypican 3)
- Gpr101 (G protein-coupled receptor 101)
- Grk2 (G protein-coupled receptor kinase 2)
- Grn (granulin precursor)
- Has2 (hyaluronan synthase 2)
- Hesx1 (HESX homeobox 1)
- Hid1 (HID1 domain containing)
- Hpgd (15-hydroxyprostaglandin dehydrogenase)
- Hsd3b1 (hydroxy-delta-5-steroid dehydrogenase, 3 beta- and steroid delta-isomerase 1)
- Hsd3b2 (hydroxy-delta-5-steroid dehydrogenase, 3 beta- and steroid delta-isomerase 2)
- Igfals (insulin-like growth factor binding protein, acid labile subunit)
- Lhx3 (LIM homeobox 3)
- Lhx4 (LIM homeobox 4)
- Magel2 (MAGE family member L2)
- Mapt (microtubule-associated protein tau)
- mt-Nd1 (NADH dehydrogenase 1, mitochondrial)
- Mthfr (methylenetetrahydrofolate reductase)
- Myc (MYC proto-oncogene, bHLH transcription factor)
- Npy5r (neuropeptide Y receptor Y5)
- Otx2 (orthodenticle homeobox 2)
- Pgr (progesterone receptor)
- Prl (prolactin)
- Prl2a1 (prolactin family 2, subfamily A, member 1)
- Prl2b1 (prolactin family 2, subfamily B, member 1)
- Prl2c1 (prolactin family 2, subfamily C, member 1)
- Prl3b1 (prolactin family 3, subfamily B, member 1)
- Prl3d4 (prolactin family 3, subfamily D, member 4)
- Prl7a1l-ps1 (prolactin family 7, subfamily a, member 1 like, pseudogene)
- Prl7a3 (prolactin family 7, subfamily A, member 3)
- Prl7a4 (prolactin family 7, subfamily A, member 4)
- Prl7c1 (prolactin family 7, subfamily c, member 1)
- Prl8a5 (prolactin family 8, subfamily A, member 5)
- Prl8a7 (prolactin family 8, subfamily A, member 7)
- Prlr (prolactin receptor)
- Prop1 (PROP paired-like homeobox 1)
- Prps1 (phosphoribosyl pyrophosphate synthetase 1)
- Prps1l1 (phosphoribosyl pyrophosphate synthetase 1-like 1)
- Prps1l3 (phosphoribosyl pyrophosphate synthetase 1-like 3)
- Prps2 (phosphoribosyl pyrophosphate synthetase 2)
- Ptgs2 (prostaglandin-endoperoxide synthase 2)
- Rnf40 (ring finger protein 40)
- Rnpc3 (RNA-binding region (RNP1, RRM) containing 3)
- Robo1 (roundabout guidance receptor 1)
- Scg5 (secretogranin V)
- Scnn1a (sodium channel epithelial 1 subunit alpha)
- Sdha (succinate dehydrogenase complex flavoprotein subunit A)
- Sirt1 (sirtuin 1)
- Slc4a4 (solute carrier family 4 member 4)
- Slc6a3 (solute carrier family 6 member 3)
- Smpd3 (sphingomyelin phosphodiesterase 3)
- Sox1 (SRY-box transcription factor 1)
- Sox3 (SRY-box transcription factor 3)
- Spag17 (sperm associated antigen 17)
- Srd5a1 (steroid 5 alpha-reductase 1)
- Srd5a2 (steroid 5 alpha-reductase 2)
- Stim1 (stromal interaction molecule 1)
- Tbx19 (T-box transcription factor 19)
- Tg (thyroglobulin)
- Th (tyrosine hydroxylase)
- Uox (urate oxidase)
- Usp8 (ubiquitin specific peptidase 8)
- Wfs1 (wolframin ER transmembrane glycoprotein)

Disease: pituitary gland disease
An endocrine system disease that is located in the pituitary gland.
Identifier: DOID:53
Synonyms: Adenohypophyseal Disease; adenohypophyseal diseases; Anterior Pituitary Disease; anterior pituitary diseases; Hypophyseal Disorder; hypophyseal disorders
Parent terms: is a hypothalamic disease; is a endocrine system disease
Child terms with annotated genes: isolated growth hormone deficiency type IB (2); hyperpituitarism (16); inappropriate ADH syndrome (1); Pituitary Neoplasms (30); hypopituitarism (29); diabetes insipidus (22)
